# placental insufficiency

Organism: Xenopus laevis
Source: Alliance of Genome Resources disease annotations
Evidence codes: IEA electronic annotation

A placenta disease that is characterized by insufficient blood flow to the placenta during pregnancy.

Associated genes (4):
- epo.L (erythropoietin L homeolog): implicated via orthology, IEA based on EPO (Hsa)
- epo.S (erythropoietin S homeolog): implicated via orthology, IEA based on EPO (Hsa)
- serpine1.L (serpin peptidase inhibitor, clade E (nexin, plasminogen activator inhibitor type 1), member 1 L homeolog): marker via orthology, IEA based on SERPINE1 (Hsa)
- serpine1.S (serpin peptidase inhibitor, clade E (nexin, plasminogen activator inhibitor type 1), member 1 S homeolog): marker via orthology, IEA based on SERPINE1 (Hsa)

Identifier: DOID:3891
Synonyms: placental dysfunction; uteroplacental insufficiency; uteroplacental vascular insufficiency
Parent terms: is a placenta disease
